Organism: Rattus norvegicus
Source: Rat Genome Database disease ontology annotations
Evidence codes: ISO sequence orthology

Genes annotated directly (57):
- Fer (FER tyrosine kinase): ISO from ClinVar PMID:25741868
- Pcgf2 (polycomb group ring finger 2): ISO from ClinVar PMID:25533962
- Htra1 (HtrA serine peptidase 1): ISO from ClinVar PMID:25741868
- Ezh1 (enhancer of zeste 1 polycomb repressive complex 2 subunit): ISO from ClinVar PMID:25741868
- Col5a1 (collagen type V alpha 1 chain): ISO from ClinVar PMID:25741868
- Tnrc6b (trinucleotide repeat containing adaptor 6B): ISO from ClinVar PMID:25741868
- Pogz (pogo transposable element derived with ZNF domain): ISO from ClinVar PMID:21518873
- Trpm4 (transient receptor potential cation channel, subfamily M, member 4): ISO from ClinVar PMID:21887725
- Pgm1 (phosphoglucomutase 1): ISO from ClinVar PMID:19625727
- Fgd1 (FYVE, RhoGEF and PH domain containing 1): ISO from ClinVar PMID:25741868
- Usp9x (ubiquitin specific peptidase 9, X-linked): ISO from ClinVar PMID:25741868
- Idua (alpha-L-iduronidase): ISO from ClinVar PMID:25741868
- Mks1 (MKS transition zone complex subunit 1): ISO from ClinVar PMID:16415886
- Fras1 (Fraser extracellular matrix complex subunit 1): ISO from ClinVar PMID:24700879
- Vps13b (vacuolar protein sorting 13 homolog B): ISO from ClinVar PMID:23352163
- Neb (nebulin): ISO from ClinVar PMID:25741868
- Ep300 (EP300 lysine acetyltransferase): ISO from ClinVar PMID:25741868
- Erf (Ets2 repressor factor): ISO from ClinVar PMID:25741868
- Slc19a2 (solute carrier family 19 member 2): ISO from ClinVar PMID:19643445
- Fbn2 (fibrillin 2): ISO from ClinVar PMID:17576681
- Nsd1 (nuclear receptor binding SET domain protein 1): ISO from ClinVar PMID:12464997
- Alx4 (ALX homeobox 4): ISO from ClinVar PMID:19692347
- Cul4b (cullin 4B): ISO from ClinVar PMID:25741868
- Grin2b (glutamate ionotropic receptor NMDA type subunit 2B): ISO from ClinVar PMID:28492532
- Tgfbr2 (transforming growth factor, beta receptor 2): ISO from CTD PMID:16885183; ISO from ClinVar PMID:25741868
- Irak1 (interleukin-1 receptor-associated kinase 1): ISO from ClinVar PMID:25741868
- Zswim6 (zinc finger, SWIM-type containing 6): ISO from ClinVar PMID:25741868
- Abcc9 (ATP binding cassette subfamily C member 9): ISO from ClinVar PMID:22608503
- Pdcd10 (programmed cell death 10): ISO from ClinVar PMID:15543491
- Cemip2 (cell migration inducing hyaluronidase 2): ISO from ClinVar PMID:25741868
- Actb (actin, beta): ISO from ClinVar PMID:25741868
- Traf7 (TNF receptor associated factor 7): ISO from ClinVar PMID:25741868
- Actl6a (actin-like 6A): ISO from ClinVar PMID:25741868
- Slc6a1 (solute carrier family 6 member 1): ISO from ClinVar PMID:25741868
- Ugp2 (UDP-glucose pyrophosphorylase 2): ISO from ClinVar PMID:25741868
- Efemp1 (EGF-like fibulin extracellular matrix protein 1): ISO from ClinVar PMID:25741868
- Ids (iduronate 2-sulfatase): ISO from ClinVar PMID:10215411
- Ift172 (intraflagellar transport 172): ISO from ClinVar PMID:25741868
- Tnxb (tenascin XB): ISO from ClinVar PMID:25741868
- Celsr1 (cadherin, EGF LAG seven-pass G-type receptor 1): ISO from ClinVar PMID:25741868
- Smarcc2 (SWI/SNF related BAF chromatin remodeling complex subunit C2): ISO from ClinVar PMID:25741868
- Slc26a3 (solute carrier family 26 member 3): ISO from ClinVar PMID:25741868
- Ptch1 (patched 1): ISO from ClinVar PMID:16301862
- Ghsr (growth hormone secretagogue receptor): ISO from ClinVar PMID:14715843
- Cc2d2a (coiled-coil and C2 domain containing 2A): ISO from ClinVar PMID:19574260
- Hnf1a (HNF1 homeobox A): ISO from ClinVar PMID:25741868
- Mecp2 (methyl CpG binding protein 2): ISO from ClinVar PMID:28186668
- Eln (elastin): ISO from ClinVar PMID:25741868
- Nono (non-POU domain containing, octamer-binding): ISO from ClinVar PMID:25741868
- Ehmt1 (euchromatic histone lysine methyltransferase 1): ISO from ClinVar PMID:25741868
- Slc2a10 (solute carrier family 2 member 10): ISO from ClinVar PMID:16550171
- Pigq (phosphatidylinositol glycan anchor biosynthesis, class Q): ISO from ClinVar PMID:16199547
- Wwox (WW domain-containing oxidoreductase): ISO from ClinVar PMID:16199547
- Smc3 (structural maintenance of chromosomes 3): ISO from ClinVar PMID:25741868
- Fbn1 (fibrillin 1): ISO from ClinVar PMID:16571647
- Kcna1 (potassium voltage-gated channel subfamily A member 1): ISO from ClinVar PMID:23349320
- Ddx3x (DEAD-box helicase 3, X-linked): ISO from ClinVar PMID:22722829

Genes annotated directly: ISO from ClinVar (8):
Kdm5b, Sin3a, Cic, Med13l, Kmt2a, Syngap1, Aff2, Setd5

Disease: inguinal hernia
An intestinal disease characterized by a protrusion of abdominal cavity contests through the inguinal canal.
Identifier: DOID:0060320
Synonyms: Direct Inguinal Hernia; Direct Inguinal Hernias; Indirect Inguinal Hernia; Indirect Inguinal Hernias; Inguinal Hernias
Parent terms: is a intestinal disease; is a Abdominal Hernia
